Disease: neurodevelopmental disorder with poor growth, seizures, and brain abnormalities
Species: Mus musculus
Database: Alliance of Genome Resources disease annotations
Description: An autosomal recessive intellectual developmental disorder characterized by poor overall growth with short stature and microcephaly, motor and speech delay, and mild-to-severely impaired intellectual development that has material basis in homozygous or compound heterozygous mutation in the SPOUT1 gene on chromosome 9q34.
Identifier: DOID:0070814
Synonyms: NEDGSB; SPOUT1-related disorder
Parent terms: is a autosomal recessive intellectual developmental disorder
Evidence codes: IEA electronic annotation

Associated genes (1):
- Spout1 (SPOUT domain containing methyltransferase 1): implicated via orthology, IEA based on SPOUT1 (Hsa)
